# PID_BETA_CATENIN_NUC_PATHWAY

Organism: Rattus norvegicus
Source: MSigDB C2, Enrichment Map gene sets
Note: members projected from human orthologs

Genes (74):
Adcy7 Apc Ar Axin2 Cacna1g Camk4 Cby1 Ccn1 Ccnd1 Ccnd2 Cdh1 Cdkn2a Cdx1 Cdx4 Chd8 Ctbp1 Ctnnb1 Ctnnbip1 Cul1 Dkk1 Dkk4 Dvl3 Fgf4 Hbp1 Hdac1
Hdac2 Id2 Igf2bp1 Incenp Jun Kcnip4 Klf4 Krt1 Lef1 Mdfic Med12 Mitf Mmp2 Mmp9 mt-Co2 Myc Myf5 Myog Ncoa2 Neurog1 Pitx2 Ruvbl2 Sfn Skp1 Smarca4
Sp5 Sspo Tbl1x Tbl1xr1 Tbxt Tcf4 Tcf7 Tcf7l1 Tcf7l2 Tert Tle1 Tle2 Tle4 Tle5 Tnik Trrap Vcan Xpo1 Ywhab Ywhae Ywhag Ywhah Ywhaz Zcchc12
